Organism: Homo sapiens
Source: Harmonizome dataset GO Molecular Function Annotations 2015
Set type: molecular function

Genes (4):
MED1, NIPBL, SMC1A, SMC3

Gene list: mediator complex binding
Interacting selectively and non-covalently with a mediator complex. The mediator complex is a protein complex that interacts with the carboxy-terminal domain of the largest subunit of RNA polymerase II and plays an active role in transducing the signal from a transcription factor to the transcriptional machinery. The Saccharomyces complex contains several identifiable subcomplexes: a head domain comprising Srb2, -4, and -5, Med6, -8, and -11, and Rox3 proteins; a middle domain comprising Med1, -4, and -7, Nut1 and -2, Cse2, Rgr1, Soh1, and Srb7 proteins; a tail consisting of Gal11p, Med2p, Pgd1p, and Sin4p; and a regulatory subcomplex comprising Ssn2, -3, and -8, and Srb8 proteins. Metazoan mediator complexes have similar modular structures and include homologs of yeast Srb and Med proteins. (Gene Ontology, GO_0036033)
Link: http://amigo.geneontology.org/amigo/term/GO:0036033
